microRNA set: regulation of B cell activation (GO:0050864)
Species: Mus musculus
Database: miEAA, GO Annotations indirect mature

microRNAs (3):
mmu-miR-450b-3p mmu-miR-3100-5p mmu-miR-1264-3p
